ZNF7 (zinc finger protein 7)
Homo sapiens, ChEA3 tissue library, other lower GI

Content: genes co-expressed with the factor in samples of this tissue

Co-expressed genes (300):
TSLIG3C, UPF2, SLC35E3, HINFP, AC073065.3, SAG, CACNA1A, GBP1P1, LARP1B, RASGRP3, ZBTB8B, CMB9-22P13.1, TRIM72, PHACTR4, C15orf40, CERS5, NUBPL, DYNC1I2, CEP104, MORN3, ZBTB8A, CMTM7, LIN52, SNX22, ZNF8,
MPHOSPH8, GDPGP1, CNR2, KIF6, YIPF4, ZNF556, ZNF665, GFOD2, VPS53, SH2D3A, RASEF, KCNJ5, TSPAN10, TMEM192, RSRC2, CWF19L2, MRNIP, PRRG3, ZNF554, SYAP1, ZNF26, CFAP251, MCF2L2, ORC6, FBXO36,
DDX46, TRAPPC2, RFC1, LRTOMT, ZRSR2, MTO1, NRDE2, TCF23, FRMPD1, EXPH5, GARRE1, RP11-229P13.2, STAG3L2, ZDHHC24, WDR31, HSPA4L, NARF, TRIM73, ANKS3, GOSR1, GTF2IRD2, RP11-566K19.12, WDR70, EIF5B, C5AR2,
SLC35E1, MITD1, GABPB2, DOCK8-AS1, POLR2J3, SDCCAG8, SCAND2P, NKAP, KCNG4, PNPT1, ZBTB25, CFAP97D1, ZMYND8, CD200, SMARCC1, AHI1, CA5A, CRX, ANKRD18A, GPR12, ZNF791, MGC2752, EFCAB11, THOC5, HEBP2,
PAAF1, GPAA1P2, TBCCD1, KCNK6, CLN3, XRRA1, FBXO27, BBOF1, AC004019.10, CYP20A1, CSF2RA, CHST12, GIGYF2, VASH2, CICP27, TMEM40, LRRC69, DUSP23, NMT1, GATD1, RNFT2, AFMID, IHO1, FAM133B, LA16C-431H6.6,
METTL21A, RPS6KA5, RNPC3, ZNF793, ZNF500, CIMIP5, RHEX, SHOX, AC074019.2, RP5-1187M17.10, SPRYD4, ZNF70, HEPACAM, AP006285.1, AP006285.2, ANKRD20A1, SMARCA4, DPPA4, KNOP1, ERICH1, MPLKIP, TLCD2, XPNPEP3, PTGES3L, STPG1,
C12orf43, CFAP221, SYF2, NSRP1, E2F3P2, ZNF688, NANOG, RSPH3, RP11-680E19.1, AIRIM, TUBD1, SELENOS, TANGO2, POLN, ORAI2, ZPR1, PGBD4, RPL32P3, WHAMM, FCRL2, CDK11A, RP11-307A17.2, TLCD3B, PFDN1, RIPPLY3,
GSDMA, FBXW12, AC025335.1, P2RX5-TAX1BP3, LRCH3, DYNC2I1, CWC25, TMEM134, HMGB1P39, METTL2B, FBXL20, DDX27, POLR1G, ZNF506, ZNF844, TMEM161B, ZNF490, AAK1, CFDP1, MAPK9, HRK, RP11-124D2.7, YTHDC1, DNAJC7, MTDH,
RSBN1L, CTC-479C5.12, AP1M1, TBX6, ZNF713, UQCRHL, SLTM, USHBP1, SFSWAP, PEX26, C17orf75, RAB13, CDHR4, MRI1, METAP2, TRAPPC5, LTBR, CSPP1, ZNF383, SFI1, ARHGAP8, FAM131A, RPAIN, SCRG1, TTPAL,
ZC3H12D, TRUB2, SLC27A5, GEMIN6, CYP1A2, NPFFR1, DNAAF1, RHD, CTRC, NEK8, GPR157, POLR1C, CCDC174, LRRC57, RBM22P2, SOX4, KLK11, RAD51D, MIR9-1HG, HMGB1P5, TMEM156, MAGI1, ABCF1, NUPR1, OTUD6A,
NMNAT1, HNRNPM, ATCAY, PSMD14, DUSP28, SLC36A2, DIRAS2, MTRNR2L4, CHAF1B, TRMT10B, NBPF9, IRGQ, NEK5, DFFA, GCNA, SRGAP1, ATP5ME, CCL16, USP8, NWD1, FEM1A, DENND6B, ANKRD11, ZNF99, RP11-365F18.3,
PLAAT3, AP4S1, ZNF396, SLPI, NMT2, SIRT5, DNAJC5B, PMS2P1, ICOSLG, MEMO1, RP4-701O16.5, PRXL2C, CTD-2521M24.4, AC111200.2, RSRC1, TNFRSF9, LDHBP1, TSLIG1, IRX3, MESD, HEMK1, LRRC74B, MEFV, CCDC191, IFT54
